# secretory vesicle

Organism: Macaca mulatta
Source: Gene Ontology annotations
Aspect: cellular component
Further genes annotated only to more specific terms: 454
Evidence codes: IBA biological aspect of ancestor; IEA electronic annotation

A cytoplasmic, membrane bound vesicle that is capable of fusing to the plasma membrane to release its contents into the extracellular space.

Genes annotated directly (2):
- BDNF (brain derived neurotrophic factor): is active in, IEA
- RAB10 (RAB10, member RAS oncogene family): is active in, IBA

Genes annotated directly: located in, IEA (7):
SYT7, DYNLT1, STX7, ATP8A1, NCSTN, BICD1, RAB3D

Identifier: GO:0099503
Parent terms: is a cytoplasmic vesicle
Child terms with annotated genes: secretory granule (313); exocytic vesicle (173)
